Organism: Homo sapiens
Source: Harmonizome dataset GAD Gene-Disease Associations
Set type: disease
Association: gene-disease associations curated from genetic association studies
Measurement: genetic association by data aggregation from genome-wide association and other genetic association studies

Genes (10):
OTX2, SIX6, GDF6, LRP6, CRYBA4, SOX2, BMP4, VSX2, RAX, SIX3

Set: microphthalmia ; coloboma
disease cluster belonging to disease group vision (Genetic Association Database)
